Structure: hyp7
Species: Caenorhabditis elegans
Database: WormBase anatomy annotations
Description: Postembryonic large hypodermal syncytium
Identifier: WBbt:0004636
Parent terms: is a hyp7 precursor cell

Genes expressed here (1):
- lon-3 (Cuticle collagen lon-3): WBPaper00005272
